# familial hepatic adenoma

Organism: Xenopus laevis
Source: Alliance of Genome Resources disease annotations
Evidence codes: IEA electronic annotation

A hepatocellular adenoma characterized by highly vascularized liver adenomas that has material basis in homozygous or compound heterozygous mutation in the HNF1A gene on chromosome 12q24.31.

Associated genes (2):
- hnf1a.L (HNF1 homeobox A L homeolog): implicated via orthology, IEA based on HNF1A (Hsa)
- hnf1a.S (HNF1 homeobox A S homeolog): implicated via orthology, IEA based on HNF1A (Hsa)

Identifier: DOID:0111366
Synonyms: familial hepatic adenomas; familial liver cell adenomas
Parent terms: is a autosomal recessive disease; is a hepatocellular adenoma
